Phenotype: abnormal nose morphology
Species: Rattus norvegicus
Database: Rat Genome Database, Mammalian Phenotype annotations
Description: any structural anomaly of the organ that is specialized for smell and is part of the respiratory system
Identifier: MP:0002233
Parent terms: is a abnormal respiratory system morphology; is a abnormal facial morphology
Child terms with annotated genes: abnormal nasal mucosa morphology (1)

Genes whose perturbation gives this phenotype (1):
- Pax6 (paired box 6): PMID:7981749

Further genes annotated to more specific terms (1):
- Cftr (CF transmembrane conductance regulator)
